Set: Mero-48a
Species: Homo sapiens
Database: Enrichr library DepMap CRISPR GeneDependency CellLines 2023
Set type: genes whose CRISPR knockout reduces the fitness of a cancer cell line
Resource: https://depmap.org/

Genes (247):
AARS2, ACD, ADAM11, AGAP2, ALDOC, AP3M2, ARF3, ARHGAP29, ARHGEF5, ARHGEF7, ARMC5, ASIC1, ATP23, ATP5MC1, ATP5ME, ATP5PF, ATXN10, B3GAT3, C1D, C1orf122, C1QTNF4, C3orf38, CA5A, CAMLG, CASTOR2,
CCDC137, CCDC88B, CD2BP2, CDC42SE1, CDK6, CERS2, CFAP57, CHTF8, CKS2, COX5B, CPAMD8, CPAP, CRK, CYB561D1, CYC1, DICER1, DNAJB12, DOCK6, DYNLT4, EIF4H, ELMO2, ENSA, ENTREP1, EPOP, EXT1,
EXT2, EXTL3, FAM50A, FANCM, FBLIM1, FBXL6, FERMT2, FGFR1, FOSL1, FOXO3, FOXO3B, FRG2C, GFM1, GGNBP2, GLRX5, GOLGA8M, GOLGA8R, GPAT2, GPATCH1, GPI, GZMH, H2AC7, H2BC3, H3-3B, HAO2,
HAPLN2, HAPSTR1, HCN2, HDAC7, HK2, HSF1, IDH3A, IFITM2, IGLON5, INHBE, INTS14, ITGAV, JUN, KATNB1, KCNJ9, KDM8, KIAA2013, KIF18B, KIF2C, KMT2B, KRT86, KRTAP10-9, KRTAP4-3, LGALS9, LMNA,
LRRC37A2, LRRC37A3, LSM1, LSM12, LTB4R, MAF1, MAG, MAP1LC3B, MAP1LC3B2, MAPK15, MAPRE1, MARCHF8, MBTD1, MDM2, MEMO1, METTL17, MIB1, MROH6, MRPL16, MRPL19, MRPL24, MRPL3, MRPL50, MRPL58, MRPS25,
MRPS26, MRPS31, MTMR4, MXRA7, NAF1, NCKAP1, NDE1, NDUFA2, NDUFA6, NDUFA8, NDUFB8, NDUFS2, NDUFV1, NFE2L3, NISCH, NME2, NUP35, NUTM2A, OR1E2, OR4C46, ORC3, PAQR6, PARL, PCNP, PCNX3,
PDCD5, PDGFRA, PDK2, PEF1, PEX11B, PGM5, PHF12, PINX1, PNKP, PPP1CC, PPY, PRADC1, PRPF39, PRRC2A, PTCH2, PTTG1, PYM1, PYURF, RABL2A, RAD51B, RALGAPA1, RANBP1, RASGRP2, RCOR2, RELA,
RHPN1, RIPK3, RIT1, RNF168, RRAGA, RSAD1, SACK1C, SAMD4B, SCNM1, SCYL1, SELENBP1, SEPSECS, SETD5, SHOC2, SINHCAF, SLC22A17, SLC25A5, SLC29A2, SLC35B2, SLC6A8, SMIM3, SMS, SOCS5, SPCS1, SRSF4,
SSBP3, STAMBP, STARD7, STRIP1, SURF4, TAFA3, TBC1D28, TBL1XR1, TEAD1, TEAD3, TEFM, TEN1, THAP12, TLN1, TMSB10, TNNT2, TOR2A, TOX4, TPRKB, TRMT10C, TRNAU1AP, TUBE1, TWNK, UBA5, UBE2H,
UBE2Q1, UBE2S, UBE2V1, UBE2Z, UFL1, UFM1, UNC50, UQCRB, USP18, WDR26, WDR73, XRCC2, XYLT2, YAP1, YJEFN3, YPEL1, YPEL3, YTHDF2, ZFP69, ZNF322, ZNF479, ZNF593
